Disease: Shprintzen-Goldberg Craniosynostosis
Species: Homo sapiens
Database: Rat Genome Database disease ontology annotations
Identifier: DOID:9007185
Synonyms: craniosynostosis and marfanoid disorder, type 1; craniosynostosis with arachnodactyly and abdominal hernias; marfanoid craniosynostosis syndrome; marfanoid disorder with craniosynostosis, type I; SGS; Shprintzen-Goldberg craniosynostosis syndrome
Parent terms: is a Marfan syndrome; is a craniosynostosis; is a Arachnodactyly
Evidence codes: EXP inferred from experiment; IAGP association of genotype and phenotype

Genes annotated directly (4):
- SKI (SKI proto-oncogene): EXP from CTD PMID:23023332; IAGP from ClinVar; IAGP from OMIM; 11 more
- NEK9 (NIMA related kinase 9): IAGP from ClinVar PMID:25741868
- KIFBP (kinesin family binding protein): IAGP from ClinVar; IAGP from ClinVar PMID:15883926; IAGP from ClinVar PMID:18414213; 3 more
- LOC130003959: IAGP from ClinVar PMID:28492532
